positive regulation of pyruvate decarboxylation to acetyl-CoA
Rattus norvegicus, Gene Ontology annotations

Any process that activates or increases the frequency, rate or extent of the chemical reactions and pathways resulting in the formation of acetyl-CoA from pyruvate. In most organisms, this pathway links glycolysis to the TCA cycle, by a series of three reactions carried out by a multisubunit complex called the 'pyruvate dehydrogenase complex', even though pyruvate dehydrogenase activity describes only one of those reactions.

Identifier: GO:0140176
Parent terms: is a regulation of pyruvate decarboxylation to acetyl-CoA; is a positive regulation of acetyl-CoA biosynthesis
Regulates: positively regulates pyruvate decarboxylation to acetyl-CoA
Aspect: biological process
Evidence codes: ISO sequence orthology

Genes annotated directly (2):
- Pdp1 (pyruvate dehydrogenase phosphatase catalytic subunit 1): involved in, ISO
- Pdpr (pyruvate dehydrogenase phosphatase regulatory subunit): involved in, ISO
